# presumptive femur

Organism: Drosophila melanogaster
Source: Alliance of Genome Resources curated wild-type expression

Region of the ventral thoracic disc that will develop into the femur.

Genes expressed here (12):
- bib (big brain): (prepupal stage P2, in situ reporter) PMID:19324031; (prepupal stage P3, in situ reporter) PMID:19324031; 3 more
- bowl (brother of odd with entrails limited): (prepupal stage P2, immunohistochemistry) PMID:19324031; (third instar larval stage, immunohistochemistry) PMID:19324031; 3 more
- btd (buttonhead): (prepupal stage, in situ reporter) PMID:27578786
- dac (dachshund): (prepupal stage P2, immunohistochemistry) PMID:19324031; (third instar larval stage, immunohistochemistry) PMID:19324031; 3 more
- Delta (delta): (prepupal stage P2, immunohistochemistry) PMID:19324031; (prepupal stage P3, immunohistochemistry) PMID:19324031; 3 more
- disco (disconnected): (third instar larval stage, in situ reporter) PMID:19756755
- Dll (Distal-less): (third instar larval stage, immunohistochemistry) PMID:19756755
- lbe (ladybird early): (third instar larval stage, immunohistochemistry) PMID:17205126; (prepupal stage P1, immunohistochemistry) PMID:17205126
- nub (nubbin): (prepupal stage P3, immunohistochemistry) PMID:19324031; (prepupal stage P2, immunohistochemistry) PMID:19324031; 3 more
- Ser (Serrate): (late third instar larval stage, immunohistochemistry) PMID:11714676; (late third instar larval stage, in situ reporter) PMID:11714676
- sona (sol narae): (third instar larval stage, in situ reporter) PMID:27535473; (third instar larval stage, RNA in situ) PMID:27535473
- TfAP-2 (Transcription factor AP-2): (prepupal stage P3, immunohistochemistry) PMID:19324031; (third instar larval stage, immunohistochemistry) PMID:19324031; 3 more

Identifier: FBbt:00046014
Parent terms: is a anlage; part of leg disc
